GO term: plasma membrane acetate transport
Species: Candida tropicalis MYA-3404
Database: Gene Ontology annotations
Description: The directed movement of acetate across a plasma membrane.
Identifier: GO:0006847
Parent terms: is a acetate transmembrane transport
Aspect: biological process
Evidence codes: IEA electronic annotation

Genes annotated directly (1):
- CTRG_00513 (uncharacterized protein): acts upstream of or within, IEA
